Organism: Drosophila melanogaster
Source: Gene Ontology annotations
Aspect: biological process
Evidence codes: ISS sequence or structural similarity

Genes annotated directly (1):
- Usp30 (Ubiquitin specific protease 30): involved in, ISS

GO term: protein K11-linked deubiquitination
A protein deubiquitination process in which a K11-linked ubiquitin chain, i.e. a polymer of ubiquitin formed by linkages between lysine residues at position 11 of the ubiquitin monomers, is removed from a protein.
Identifier: GO:0035871
Synonyms: protein K11-linked deubiquitinylation; protein K11-linked deubiquitylation
Parent terms: is a protein deubiquitination
